# GATA3_MCF-7_hg19_3

Organism: Homo sapiens
Source: Harmonizome dataset ENCODE Transcription Factor Binding Site Profiles
Set type: transcription factor binding site profile
Association: gene-transcription factor binding site profile associations by binding of transcription factor near transcription start site of gene in cell line
Measurement: transcription factor DNA-binding by ChIP-seq

Genes (1249):
KEAP1, GBP2, KLC2, ATOX1, BCL9L, NUFIP1, PSMD6, CFAP90, NEAT1, MIR563, NBPF1, FOS, PRSS41, CHMP1A, FAM32A, PLEKHA6, MST1P2, COIL, TAS2R13, KRTAP3-2, RHOD, IFT43, TMEM116, SEMA4G, SGPL1,
KRT13, CYP4F3, RORC, CTF1, KCNG3, SERPINA3, MIR365B, MIR2117, COX7C, CELA2A, GPR39, ARFGAP3, MIR3646, SFXN3, HYAL3, SPARC, OSR2, DSTN, PRCC, SMC4, TUBG2, RDX, TARS2, DHCR24, ELP2,
CYSRT1, DZIP3, PTK6, IKBKG, HES1, TRIQK, CCDC174, MIR4729, UNC13D, RTTN, PNLIPRP1, PLEKHO2, PIWIL3, ARL6IP1, TACSTD2, DKK1, SNORA5A, LINC00339, SNORD104, ERAP2, MNMIP1, CPOX, MBLAC2, TBL1X, ADAT2,
NIF3L1, ZNF703, RNF224, SLC25A19, MFAP4, CLDN4, B3GNT8, HMGB2, SMG7, SLC25A45, SNRPD2, ZNF292, CLDND1, VEPH1, ACTR1B, FKBP4, STK40, ITGB6, ROPN1B, SSR4P1, IKBKE, TBR1, SH3RF2, P2RX7, VAMP5,
TMEM105, ZNF485, NDUFC2-KCTD14, NOTCH2NLA, H4C4, PSMA1, JARID2, LOC100506023, LGALS8, CEP15, GADD45A, PEX7, LINC00323, IFT56, ERLN, DBR1, RPL32, CEACAM22P, THAP3, SPPL2A, UBALD2, ITSN1, KRT19, DCTN6, ARV1,
MRPL30, ZFPM1, FAHD1, HDAC7, RAB11B, LRIG2, HEATR5A, ARNT, CRYGC, GNG3, ANKRD2, RASEF, AAGAB, CT62, ABT1, ULK3, GTF3A, KCNV1, SLC1A5, TST, SNORD124, PKD2L2, BRAP, ISG20, PDE4D,
IRAK2, PSPC1, MIDEAS, RANBP2, MIR3127, CD8A, ZP1, NEURL2, CNOT11, ADARB1, CRIP1, HEATR4, DNAJC13, USP9X, NAA38, MIR3654, PTMA, ICAM4, SCMH1, RREB1, LOC100287036, SULT2B1, CTSH, FAM149B1, NDUFC2,
RAB20, HSP90AA1, GALT, GSX1, NOL4, ABCB1, PPARD, ACAD9, VAMP4, IL2RB, TASP1, SLEAR, MIR4725, TENT5C, EPPK1, MIR4674, RPRD2, KCNK6, RMI2, TRIM62, GATA6, ST6GALNAC4, KL, SYF2, NSUN6,
COQ5, H4C3, AFG2A, PDE3B, ADGRF4, RIPK2, ATXN7, N4BP2, SLITRK6, CADPS, KIAA0825, ZNF613, HNRNPL, RARA, SMIM5, ELAPOR1, ZNF765, SCNN1A, FRG1, PLS1, SLC35D1, SLC2A3, NHLRC4, POLG, SLC13A2,
PLA2G6, PPA1, IL20, MIR4435-2, HOXB4, NVL, SIKE1, CENPL, MIR4258, MMP16, AMOTL2, MIR181D, IL1RN, CHPT1, RAD18, B4GALNT3, LACC1, HDHD2, REEP4, TMEM161B, ADCK1, RASSF3, BMP7, CFAP95, MIR663B,
PECAM1, ZNF44, CSPG5, GPALPP1, ORAI3, SNORA17B, ARL1, MIR4314, SLC37A3, SYBU, PDE1B, STARD5, CLIP4, DIPK2A, MIR4492, FAM3C, MRI1, LOC100288748, ERP29, ABCC11, PTPRQ, P3H2, LINC00112, CFAP45, PRRC1,
GPSM2, COX11, ATG4C, MIR3936HG, SPOUT1, NFIB, GTF2IRD1, ATP5IF1, RBBP7, CTBP2, SRSF1, FZR1, SPINK4, PUS10, EIF2AK3, ALOX12B, DDIT4, ITPKC, MPST, KCNG4, MYADM, BCL7C, ARMC9, LOC100130264, HCAR1,
LRRC58, RNF213, TMEM229B, FAM131A, GABPB1, DEPP1, RNF223, RAET1E, KLHL5, CTNNAL1, CASD1, PIK3CA, QPCTL, ZBTB3, NOP14-AS1, CEP290, RSBN1, IGSF9, PGR, LRATD2, SNRPB, ZNF750, LSMEM1, MARCHF11, OBSL1,
CEP97, NEUROG3, NHLH2, IL38, LOC100130417, ESRP2, RANBP9, DOP1B, KRTAP5-10, MROH8, MRPS11, CERS4, KCNK1, SNORD88A, BRD3, PDXDC1, CYP4F11, SULF2, NR0B2, CCNP, LOC440600, IQCK, MIR27A, NAA80, SMARCA1,
CLMB, ARHGAP32, MIR4472-2, WFDC13, KMT5C, PA2G4P4, KLF6, HTR5A, ILF3, CBLN4, MIR3150A, SCARNA2, SYDE2, MRPS33, CRNDE, PRR11, AGR2, PPIL3, TSPYL4, CHPF2, NUDT9, KBTBD2, MIR630, IL24, LPP,
TTLL11, MYNN, YLPM1, CEMP1, LOC100130880, SHPRH, PPP6C, TEAD4, MIR3178, HMG20B, PDZD7, RBM45, MIR4256, DNAJC5B, ESRP1, CAPN8, ELOVL5, PRR15L, RGPD5, MIR548O2, CEBPB, H3C3, CACYBP, PRXL2A, ZC3H15,
LOC645166, TMEM168, MIR1251, SACK1A, PARD6B, ZC2HC1A, SNORD54, MIR937, MIR545, NRK, SMG7-AS1, SCAF8, DHRS3, MIR181C, ABHD18, LCP1, FREM2, ZNF736, TPD52L2, BRIX1, SALL4, MIR3935, ZNF222, RBM27, NR2F2,
CLDN5, HMCN1, C1QTNF6, RNU11, MYC, DECR1, LOC100129216, INO80, LOC647323, FBXO43, UIMC1, PTMS, FLJ37201, EFNA3, MBOAT1, HSPH1, BST2, LOC100505835, LGR5, KICS2, DPPA2, MIR211, TARS1, MAGI1, GSTP1,
ACAD11, COMMD1, DCUN1D5, CAP2, MESP2, EXOG, DSCR8, KLC1, RBL2, SF3B4, DDX41, EVPLL, CXCL9, CXXC5, OVOL2, RFESD, TGFB2, OR4K5, MIR205HG, TNNI3, SNORA50C, ESYT3, ANXA6, DDX39A, KCND3,
SASH1, TBX4, CDC27, AGXT, TIPE3, PLD1, TPD52L1, C8orf76, TSLIG1, OPA1, LOC100131496, ADAR, STXBP4, MUC20, IL27, CIBAR1-DT, TP53INP1, PHTF1, AP4B1, SPRING1, PRKDC, DMPK, HABP2, DHX30, C10orf67,
C1QBP, THOC7, IQCH, ARHGAP12, RBM15, PPP1R26, AASDH, NRAS, ADAMTS9, CIB3, CLU, TBX2, NEK1, KRTAP3-1, TMEM205, CALCR, CST2, MTRF1L, PATJ, PAK5, ANKRD13C, CIART, KRT18, C16orf86, MIR3653,
LINC00482, CHCHD7, SNORA5B, IVNS1ABP, SLC19A2, RXRA, ESPNP, SBK2, PTH1R, RTL10, EDN1, SNORD88B, INHA, DCTN1, FAM20B, ALDH3B2, MTRFR, PSMC4, RNF114, GALK1, VTCN1, KLK6, TIPARP, ECD, KCNN4,
MBOAT2, ZNF670, SMARCA5, DCLK2, VIPR1, GRK6, ZNF669, SIGLEC5, TSEN34, DMRT2, COMMD7, COX6C, RESF1, PLRG1, SULF1, C3orf49, APEX1, UQCC3, CMPK2, FRG1BP, ESR1, VIPAS39, PLAG1, MRPL46, UGT2B15,
CCDC148, PSMA7, GNB1L, LOC100131257, PRDM9, CHML, DENND2C, DARS2, SKIC3, ANP32E, CTDSP1, SBSPON, LOC100288181, TGS1, KIAA0319, TMEM39A, PADI3, SHTN1, AMOTL1, ME1, TMTC3, DDX20, LINC01555, MIR4251, B3GNT6,
IL7, FANK1, TJP1, DCAF4, ZNF444, VSIG10, BTN3A3, TRAPPC14, TIMM21, DNASE1L3, GIPC2, PTGR1, RASAL1, KAT2B, TNS1, CYP1B1, MBOAT7, TNS3, LOC100129917, ATP2A3, SLC6A19, KRT80, AP3S2, CASP14, LSM14A,
PKP1, LRBA, RRP15, SNORA7A, ELOVL2, ITGA2, IDH1, MON2, HINT1, SYTL2, LRCH1, PIKFYVE, TMEM106B, HSD3B1, GRHL2, MAL2, YY1AP1, KLF10, OSGIN2, RBBP4, ACP6, SPATA33, SNORD125, MFSD8, HAGH,
SP5, BPIFB2, CYP27B1, SYT12, DNMBP, TAOK3, RHOBTB2, RCAN3, LOC100505795, ANGPTL8, B4GALT1, SRCIN1, RBM39, ICAM5, PRPF38B, VAV3, MIR550B1, MIR762, TRAF5, ZBED6, TMTC2, RHBG, SHC1, FOXA1, DUSP2,
PDZK1, TBC1D3P1-DHX40P1, SLC36A1, EFCAB14, RHCG, SLCO4C1, NXPE3, MCM4, LOC100132735, OR13J1, MS4A7, INSL6, MIR4423, BRAT1, SMAD5-AS1, ZNF45, KMO, ZNF670-ZNF695, HS6ST2, COQ8B, LOC374443, LCNL1, FMO9P, TFF1, PRPS1,
ZNF799, ST6GAL1, SLC75A1, MIR374A, MIR1293, FBP1, RBM47, KBTBD7, FDPS, PABPC4L, MIR4654, YEATS2, PCDHA10, EEF1A2, RIGI, GABPB1-IT1, IGFL4, FRS2, CALM2, CREB3L1, MED12L, ATF6, ZC3H12D, TXN, RGS16,
DERA, MIR548AD, SNX13, LINC00273, ANXA3, BRINP2, EDN2, LMTK2, PCMT1, TIPARP-AS1, EWSAT1, KIAA0930, IGSF3, MGLL, AHSA1, UCA1, CHRD, UPK1A, MYO6, LAMC1, WDPCP, RMDN3, GLRX2, MIR326, ANKRD13C-DT,
COL25A1, MIEF2, GLG1, CD58, CYB5D1, CYP1A1, SPMIP5, LINC01558, HOGA1, PDS5A, S100A11, ACAD10, SUCO, PHOSPHO2-KLHL23, BNC1, NIPAL2, NT5DC3, GPRC5A, DAGLB, TFB2M, ZC3H13, CLIP1, XYLT1, MGP, CHD1L,
AGO2, CSK, CCDC122, TBC1D10B, CD55, PIGP, TBX3, MLLT3, ATF1, PAGR1, ZBTB26, CIMIP6, WDR74, ALDH4A1, LURAP1L, LINC00479, FDFT1, VPS26C, HES5, PRUNE1, MIR550A1, GGA1, SEMA3B, EMP2, ZNF281,
EBP, TTC3, RPS20, HSPB1, KIAA1549L, CATSPER3, WWP1, NBN, KDM4B, NHP2, COBL, ZNF853, TRUB2, KCTD3, PIK3C2G, LINC00862, ZDHHC4, PAX9, LAMP2, EVI2A, FFAR2, STAG1, MIR24-2, CRKL, MIR4698,
PDZD2, BRIP1, ZNF410, GTSF1L, MIR324, ELMOD2, PSAP, SNX24, HYAL4, CELSR2, ADAMTS9-AS2, CAPN5, IWS1, DAB2, ST8SIA4, AIF1L, THEM4, SSUH2, CYP3A43, SCAF11, PKM, SLC7A2, ATP6V1F, DNAH14, MT2A,
BTG1, SOX5, PPP1R35, MTMR4, MACC1, GALNT12, TBC1D12, TSLIG3B, SLCO4A1, NPNT, LAMB2, THUMPD3, POLR3E, LINC00111, MIR4713, TSPEAR, SLC26A9, ZG16B, CYB561, MKLN1, MINDY1, SCARNA6, SLC30A6, SCUBE2, SNORD114-3,
RNF19A, CNST, TNIP3, HAT1, PRPSAP2, ZNF595, RAB11FIP3, SPTSSB, BSCL2, ATP6V0A2, MIR1287, POLR3B, LOC100128361, RABEPK, PAIP2B, MDH1, ARL13B, STS, DKFZP434A062, MED13L, MAP1S, TRIM37, IDS, MIR23AHG, SGCA,
DAP3, SRP72, N4BP3, SSH1, MIR4708, CLN3, SCGB2B3P, CDHR1, CNPY1, OSBPL6, C11ORF48, WDR20, F7, NUDT16L2P, BMP5, MIR3122, MIOS, RNFT2, BCL7A, ASIC3, SKA2, MIR365A, ZBTB7B, SRPK1, CFLAR,
PXMP4, FTCDNL1, LINC02875, LY6S-AS1, HIVEP1, IER5, ANKRD1, CRYZL1, AGR3, NAF1, TMEM229A, SLC25A30, PKP4, CST6, ZNG1E, SLC27A4, PRKCH, RAET1L, DOK7, PALS1, CA12, GNAI1, NIPSNAP1, ALAS1, TMEM212,
ARL8A, SDF2L1, TRPS1, PLSCR4, PRKAG2, BHLHE40, FBXO15, RPN2, MYB, ETFA, ZFYVE28, SHC3, UGT1A6, ALG10, DKFZP434J0226, ANKRD30BL, DSCAM-AS1, ANXA9, S100A10, GSE1, EIF2B5, LPP-AS2, DOCK11, RBM8A, SPNS3,
EPS8, MAL, IL22RA2, ECSIT, CD9, STC1, COQ4, PDCL3, IFRD1, NEMF, FILIP1L, SRI, APPBP2, MIR4429, RAD1, NPC2, CSTF1, CLIC3, ISL1, ZNF718, TRIM33, TRIM34, METTL13, KCNK2, MIR550A2,
KCTD15, RAD23B, DBF4B, MIR4648, IQGAP2, PTPRG, STX16, TOGARAM1, TTC9, VAMP2, SEMA4B, CENPA, EPOR, ODAM, IQCE, MATN3, ADAMTS12, KIF20B, KIF12, PEX3, MITD1, KLHL9, SEPSECS, USP54, DPY19L2P1,
AKAP1, RB1CC1, SNORA5C, TTC13, SAE1, NDFIP1, MIR4669, RTEL1-TNFRSF6B, ZNF107, CSDE1, STX16-NPEPL1, SH3GLB2, RAB9B, DRD5, DHRS7B, SNAR-E, ABCC5, SNORA17A, ZNG1C, BSG, CKS1B, NUP205, SLC22A5, RPTOR, RHBDD2,
ARSK, PRKAR1B, PRRC2C, SLF1, ZNF526, CTSA, INKA2, MIR639, ZNF737, TRIM25, THEM6, SLC38A2, LOC90246, EFCAB10, TFAP2A, SEPTIN12, SERPINA1, CCDC97, RTEL1, SNED1, ADIRF, RPL35, DBT, TMED4, MAPK10,
CD109, ZNF823, MIR4658, IFT80, NUCB2, LOC100506844, SLC5A11, DGAT1, NUDT6, ARHGEF2, CNKSR1, TTC39A, EVPL, FSCN1, SMAD5, KLHL28, DCDC2B, EPHA3, CDH1, DMAP1, APIP, MIR759, BTBD19, MAPK13, PART1,
MIR4252, PHF6, LOC100505666, GMFB, ATG9B, NEK2, LOC285629, MIR4435-1, DSCR4, ECH1, GNAQ, PCED1B, SPIN3, EFNA4, CA14, CLPB, TMEM177, LY6D, DYNLT4, ALOXE3, RARRES1, RCAN3AS, OLFML3, ACP3, ATP1B1,
RGPD8, PROSER2, FMN1, IL4, PHOSPHO2, INSIG1, PA2G4, CRPPA, FBLIM1, CIBAR1, KNOP1, DSCAML1, BATF, CMYA5, AVIL, MIR3150B, TRAF4, CGN, GEM, MIR4675, CDK18, DENND2D, ISCA2, DNAAF5, LINC02913,
ITGB2, TRIM45, AURKA, MECOM, NOTCH1, PTPRE, CDKL1, SGMS2, CIP2A, PREX1, SNORD114-1, CYP51A1, SLC25A24, ARAP2, LDLRAD1, SLC45A4, TRA2B, SLC39A6, SLC52A3, ENKD1, VAPA, THPO, SDCBP, TECR, IDH2,
PEX13, SNORA11B, CYP4F8, AHCY, PRR18, LOC100505658, PTGR2, RRBP1, TFE3, OSGEP, NFX1, ATP6V0E1, KCNB2, NAT8B, VPS28, HMGA1P7, DCLRE1B, TRIM56, NADSYN1, CLDN24, ARHGAP35, CCNH, LATS1, TSPAN5, GFER,
SEMA3C, TRIL, MIR4269, LOC344967, GCH1, CFAP210, SNORD114-2, GUCA2A, COLEC12, DMBT1, TMEM68, TMPRSS11F, HGD, PRMT6, MAT1A, CCDC159, PLA2G4F, ATRAID, KRT3, ZNF331, RAD52, PDHX, AQP1, GREB1, LOC100287846,
RDH16, MIR550B2, FRY, TMEM185B, MIR3148, TNFRSF18, GCC2, SLC23A2, BCAS4, ABCA12, CCNF, MYORG, CCN5, POLR3G, PPP1R15A, SYT15, FOXJ3, CD63, GPSM1, BMS1, FAM50A, MIR4736, PRDX6, HSD17B4
